Phenotype: abnormal heart looping
Species: Xenopus laevis
Database: Xenbase phenotype annotations
Description: Abnormal heart looping.
Identifier: XPO:0131468

Genes whose perturbation gives this phenotype (9):
- celf1.L (CUGBP Elav-like family member 1 L homeolog): morpholino injection PMID:27144987
- celf1.S (CUGBP Elav-like family member 1 S homeolog): morpholino injection PMID:27144987
- ctnnb1.L (catenin beta 1 L homeolog): mRNA injection PMID:28190730
- ctnnb1.S (catenin beta 1 S homeolog): mRNA injection PMID:28190730
- fbrsl1.L (fibrosin-like 1 L homeolog): morpholino injection PMID:38501224
- fbrsl1.S (fibrosin-like 1 S homeolog): morpholino injection PMID:38501224
- fto.L (FTO alpha-ketoglutarate dependent dioxygenase L homeolog): morpholino injection PMID:33761320
- zic3.L (Zic family member 3 L homeolog): morpholino injection PMID:22285814
- zic3.S (Zic family member 3 S homeolog): morpholino injection PMID:22285814
